Organism: Homo sapiens
Source: GenCC gene-disease validity submissions

Genes (1):
- SLC2A1 (solute carrier family 2 member 1): strong (autosomal dominant, Genomics England PanelApp); strong (autosomal dominant, Labcorp Genetics (formerly Invitae)) PMID:20129935 PMID:21832227; supportive (autosomal dominant, Orphanet) PMID:21832227

Disease: dystonia 9
Identifier: MONDO:0010983
